ZNF28 (zinc finger protein 28)
Homo sapiens, ChEA3 tissue library, muscle

Content: genes co-expressed with the factor in samples of this tissue

Co-expressed genes (300):
ZNF813, ZNF845, ZNF468, FER, ZNF260, ZNF616, ROCK1, ZNF525, ZNF486, STXBP4, ZSCAN12, ZNF701, TMEM67, USP6NL, PHLPP2, ZNF624, CEP295, ZNF765, ZNF85, CEP78, ZC3H14, RPGRIP1L, MED17, ZNF329, SLC35A5,
DNAH14, ZNF93, RO60, AQR, ZNF761, ZNF254, ZNF611, ZNF286A, TEX10, CEP162, CSNK1G1, GCC2, DNAJB14, TLCD5, SRGAP2C, DDX52, SCLT1, PDE10A, RANBP17, CDC27, ZNF43, ZFP82, ACER3, WDR41, ZNF675,
PTPN2, DDX18, ZNF816, RP11-382A20.3, KRABD5, TRNT1, ZNF544, KATNAL1, ZNF583, ARID4B, ZNF626, NPHP3, TMEM41B, TOPORS, KIF3A, PPIP5K2, RSPH3, CTDSPL2, UGGT2, NAPG, PAFAH1B2, PHF20L1, ZNF829, RCAN3, RSPRY1,
RAB2B, ZNF107, ZNF557, CEP152, TFPI, CEP290, LRRC58, BRCA2, TRPM7, S100PBP, RLIM, TBCK, PUS7L, CREB1, STK4, TPR, TOR1AIP2, DNAJC10, GNAI3, AP3B1, CFAP97, AFG2A, ASCC3, GOLGB1, ZNF121,
ZC3H12B, REST, ZNF430, FBXL2, ZNF426, SNX14, SOCS4, ZBTB41, PARP8, DHX8, ACAP2, TRIM59, ZNF708, SRBD1, PHTF1, ZNF766, SMARCAD1, ZNF8, ZNF682, IL1RAP, ZNF69, ATP11B, CNTLN, ZNF699, MINDY2,
INTS6, ZNF714, ZNF286B, BMS1P22, SMC6, TCTN2, ZBTB35, VIRMA, PPHLN1, ZNF320, MOB1A, FBXO22, RPL23AP82, SLC30A4, ZNF841, RTKN2, SMARCA5, LCORL, MPHOSPH9, NPAT, SPICE1, RPL23AP7, RBBP9, MIS18BP1, ZNF850,
PPP1R12A, TMEM260, CNOT2, AVL9, BBX, ZNF614, ZNF826P, ZNF83, APPBP2, PLEKHA5, ZNF613, CEP170, ZNF195, CEP97, CHML, TENT4B, NAV3, MCM9, REEP3, ZNF225, TMTC3, ZNF124, LDAH, MTAP, TMOD3,
PRPF40A, CEP57L1, C21orf91, CCDC88A, GDAP2, ZNF490, SECISBP2L, TASOR, ESCO2, CEP41, DOCK7, SS18, FAM217A, GEN1, LIN54, ZNF737, SPRING1, ZZZ3, LLPH, ATM, MOSPD2, CRLF3, ZNF382, ATR, POFUT3,
DDX10, RNGTT, METTL6, AKAP17BP, ERCC6L2, ZNF876P, TAF2, CTD-2331H12.8, ZDHHC13, NBPF9, GNB5, ZNF321P, DMXL2, BOD1L1, PCDHB9, CSNK1A1, TYW5, CENPL, ZNF625, IFT88, DPY19L4, CAND1, CSNK1G3, PANK3, ZNF230,
ZNF141, SLC38A6, CMTR2, LCA5, MAP9, ADAM10, TMEM170A, SENP5, PFN1P2, CHEK2, ZNF81, GPATCH11, SUDS3, DCAF13, PPM1D, PDZD8, WRN, DCLRE1C, STX6, ANKRD42, SNAPC1, ULK4, ZNF529, RASAL2, PPP4R2,
PSD3, PIGM, ZNF451, KHDC1, TMEM135, ZNF678, POU5F1B, GPATCH2, KDM5A, PLCXD2, TSGA10, PRR14L, SKA1, ATP7A, USP3, PARPBP, DNAL1, PPFIBP1, ZNF649, KIDINS220, SLC33A1, TAOK1, CEP135, PCDHB13, MFAP3,
EVI5, SOAT1, ZNF773, SLK, HAUS2, FAM151B, NOTCH2NLA, ZNF200, PIK3C2A, TRIM33, STAM2, VPS4B, RC3H2, ZNF667, USP33, MATR3, RAP2B, ZNF322, ANKRD30B, SLC39A10, SBF2, EXOC5, PLEKHA3, ATF6, STPG4
